Organism: Pseudomonas aeruginosa PAO1
Source: Gene Ontology annotations
Aspect: biological process
Evidence codes: IBA biological aspect of ancestor; IEA electronic annotation

Genes annotated directly (6):
- PA1345 (hypothetical protein): involved in, IBA
- PA1944 (hypothetical protein): involved in, IBA
- pvdF (pyoverdine synthetase F): involved in, IBA
- purH (bifunctional phosphoribosylaminoimidazolecarboxamide formyltransferase/IMP cyclohydrolase): involved in, IBA; IEA
- purC (phosphoribosylaminoimidazole-succinocarboxamide synthase): involved in, IBA; IEA
- purN (phosphoribosylglycinamide formyltransferase): involved in, IEA; IBA

Genes annotated directly: involved in, IEA (11):
purD purF purM purU1 purB purL purK purU2 PA3517 purE purT

GO term: 'de novo' IMP biosynthetic process
The chemical reactions and pathways resulting in the formation of IMP, inosine monophosphate, by the stepwise assembly of a purine ring on ribose 5-phosphate.
Identifier: GO:0006189
Synonyms: 'de novo' IMP anabolism; 'de novo' IMP biosynthesis; 'de novo' IMP formation; 'de novo' IMP synthesis
Parent terms: is a IMP biosynthetic process
